Gene set: GOBP_DETECTION_OF_VISIBLE_LIGHT
Species: Homo sapiens
Database: MSigDB 2026.2.Hs, GO biological process
Description: detection of visible light
Exact source: GO:0009584

Members (37):
- ABCA4 (ATP binding cassette subfamily A member 4)
- ARR3 (arrestin 3)
- CAMKMT (calmodulin-lysine N-methyltransferase)
- ELOVL4 (ELOVL fatty acid elongase 4)
- GNA11 (G protein subunit alpha 11)
- GNAQ (G protein subunit alpha q)
- GNAT1 (G protein subunit alpha transducin 1)
- GNAT2 (G protein subunit alpha transducin 2)
- GNAT3 (G protein subunit alpha transducin 3)
- GPR52 (G protein-coupled receptor 52)
- GPR88 (G protein-coupled receptor 88)
- GRK1 (G protein-coupled receptor kinase 1)
- GRK4 (G protein-coupled receptor kinase 4)
- GRK7 (G protein-coupled receptor kinase 7)
- GRM6 (glutamate metabotropic receptor 6)
- GUCY2D (guanylate cyclase 2D, retinal)
- GUCY2F (guanylate cyclase 2F, retinal)
- NMT1 (N-myristoyltransferase 1)
- NMT2 (N-myristoyltransferase 2)
- OPN1LW (opsin 1, long wave sensitive)
- OPN1MW (opsin 1, medium wave sensitive)
- OPN1MW2 (opsin 1, medium wave sensitive 2)
- OPN1MW3 (opsin 1, medium wave sensitive 3)
- OPN1SW (opsin 1, short wave sensitive)
- OPN3 (opsin 3)
- OPN4 (opsin 4)
- OPN5 (opsin 5)
- PDE6A (phosphodiesterase 6A)
- PDE6B (phosphodiesterase 6B)
- PDE6C (phosphodiesterase 6C)
- PDE6H (phosphodiesterase 6H)
- RGR (retinal G protein coupled receptor)
- RGS9 (regulator of G protein signaling 9)
- RHO (rhodopsin)
- RP1 (RP1 axonemal microtubule associated)
- RRH (retinal pigment epithelium-derived rhodopsin homolog)
- SAG (S-antigen visual arrestin)
